# presynaptic endosome membrane

Organism: Canis lupus familiaris
Source: Gene Ontology annotations
Aspect: cellular component
Evidence codes: IBA biological aspect of ancestor; IEA electronic annotation

The lipid bilayer surrounding a presynaptic endosome.

Genes annotated directly (1):
- VAMP4 (vesicle associated membrane protein 4): is active in, IBA; IEA

Identifier: GO:0098954
Parent terms: is a endosome membrane; part of presynaptic endosome
